# extracellular matrix binding (GO:0050840)

Organism: Rattus norvegicus
Source: miEAA, GO Annotations indirect mature

microRNAs (4):
- rno-miR-150-5p
- rno-miR-203a-3p
- rno-miR-29a-3p
- rno-miR-29b-3p
